Organism: Homo sapiens
Source: Probes & Drugs

Targets (6):
- ALDH1A1 (aldehyde dehydrogenase 1 family member A1): biochemical pActivity 5.65
- KMT2A (lysine methyltransferase 2A): biochemical pActivity 4.55
- LMNA (lamin A/C): biochemical pActivity 6.15
- MEN1 (menin 1): biochemical pActivity 4.55
- PTPN11 (protein tyrosine phosphatase non-receptor type 11): biochemical pActivity 4.65
- RORC (RAR related orphan receptor C): biochemical pActivity 4.5

Compound: WAY-386687
